muscular dystrophy-dystroglycanopathy
Rattus norvegicus, Rat Genome Database disease ontology annotations

A congenital muscular dystrophy characterized by muscular dystrophy resulting from defective glycosylation of dystroglycan.

Identifier: DOID:0112374
Synonyms: CMD due to dystroglycanopathy; congenital muscular dystrophy due to dystroglycanopathy; MDDG
Parent terms: is a congenital muscular dystrophy
Child terms with annotated genes: autosomal recessive limb-girdle muscular dystrophy type 2P (1); congenital muscular dystrophy-dystroglycanopathy type A (17); muscular dystrophy-dystroglycanopathy type B (9); muscular dystrophy-dystroglycanopathy type C12 (1); muscular dystrophy-dystroglycanopathy type C8 (1)
Evidence codes: ISO sequence orthology

Genes annotated directly (5):
- B3galnt2 (beta-1,3-N-acetylgalactosaminyltransferase 2): ISO from ClinVar PMID:23453667
- Crppa (CDP-L-ribitol pyrophosphorylase A): ISO from ClinVar PMID:25741868
- Fktn (fukutin): ISO from ClinVar PMID:17559086
- Gmppb (GDP-mannose pyrophosphorylase B): ISO from ClinVar PMID:23768512; ISO PMID:26310427
- Pomgnt1 (protein O-linked mannose N-acetylglucosaminyltransferase 1 (beta 1,2-)): ISO from ClinVar PMID:25741868

Further genes annotated to more specific terms (13):
B4gat1 Cacnb1 Dag1 Dpm3 Fkrp Large1 Pms2 Pomgnt2 Pomk Pomt1 Pomt2 Rxylt1 Tspan1
